# CHLORPROMAZINE

Organism: Homo sapiens
Source: DGIdb

Targets (32):
- ABCB1 (ATP binding cassette subfamily B member 1): NCI, PharmGKB
- ABCG2 (ATP binding cassette subfamily G member 2 (JR blood group)): NCI
- ADRA2A (adrenoceptor alpha 2A): inhibitor; GuideToPharmacology
- ADRA2B (adrenoceptor alpha 2B): inhibitor; GuideToPharmacology
- ADRA2C (adrenoceptor alpha 2C): inhibitor; GuideToPharmacology
- BDNF (brain derived neurotrophic factor): NCI
- CCK (cholecystokinin): NCI
- CYP1A2 (cytochrome P450 family 1 subfamily A member 2): DTC, PharmGKB
- CYP2C9 (cytochrome P450 family 2 subfamily C member 9): DTC
- CYP2D6 (cytochrome P450 family 2 subfamily D member 6 (gene/pseudogene)): DTC, PharmGKB
- CYP2E1 (cytochrome P450 family 2 subfamily E member 1): NCI
- CYP3A4 (cytochrome P450 family 3 subfamily A member 4): DTC
- DRD1 (dopamine receptor D1): inhibitor; GuideToPharmacology
- DRD2 (dopamine receptor D2): inhibitor; ChEMBL, GuideToPharmacology, PharmGKB, TTD
- DRD3 (dopamine receptor D3): inhibitor; ChEMBL, GuideToPharmacology
- DRD4 (dopamine receptor D4): inhibitor; ChEMBL, GuideToPharmacology
- DRD5 (dopamine receptor D5): inhibitor; GuideToPharmacology
- EPM2A (EPM2A glucan phosphatase, laforin): PharmGKB
- HRH1 (histamine receptor H1): inhibitor; GuideToPharmacology
- HSPA4 (heat shock protein family A (Hsp70) member 4): NCI
- HTR1A (5-hydroxytryptamine receptor 1A): inhibitor; GuideToPharmacology
- HTR2A (5-hydroxytryptamine receptor 2A): inhibitor; ChEMBL, GuideToPharmacology
- HTR2C (5-hydroxytryptamine receptor 2C): inhibitor; GuideToPharmacology
- HTR6 (5-hydroxytryptamine receptor 6): inhibitor; GuideToPharmacology
- HTR7 (5-hydroxytryptamine receptor 7): inhibitor; GuideToPharmacology, NCI
- IDH1 (isocitrate dehydrogenase (NADP(+)) 1): DTC
- MTHFR (methylenetetrahydrofolate reductase): PharmGKB
- NR1I2 (nuclear receptor subfamily 1 group I member 2): PharmGKB
- NTS (neurotensin): NCI
- THPO (thrombopoietin): DTC
- TP53 (tumor protein p53): DTC
- TRPC5 (transient receptor potential cation channel subfamily C member 5): blocker; GuideToPharmacology
